negative regulation of nitric oxide-cGMP mediated signal transduction
Sus scrofa, Gene Ontology annotations

Any process that decreases the rate, frequency or extent of nitric oxide-cGMP mediated signal transduction.

Identifier: GO:0141151
Parent terms: is a regulation of nitric oxide-cGMP mediated signal transduction; is a negative regulation of intracellular signal transduction
Regulates: negatively regulates nitric oxide-cGMP-mediated signaling
Aspect: biological process
Evidence codes: IEA electronic annotation

Genes annotated directly (1):
- THBS1 (thrombospondin 1): involved in, IEA
